PRKD3 (protein kinase D3)
Homo sapiens, KEA3, PIPs library

Content: binding partners predicted by PIPs

Interacting proteins (13):
- ARHGEF18 (Rho/Rac guanine nucleotide exchange factor 18)
- GRAP (GRB2 related adaptor protein)
- GRB2 (growth factor receptor bound protein 2)
- INSR (insulin receptor)
- PDLIM5 (PDZ and LIM domain 5)
- PRKCA (protein kinase C alpha)
- PRKCG (protein kinase C gamma)
- PRKCH (protein kinase C eta)
- PRKD1 (protein kinase D1)
- PTPN4 (protein tyrosine phosphatase non-receptor type 4)
- SH3KBP1 (SH3 domain containing kinase binding protein 1)
- TEC (tec protein tyrosine kinase)
- ZAP70 (zeta chain of T cell receptor associated protein kinase 70)
